Organism: Homo sapiens
Source: ChEA3 tissue library, skin
Content: genes co-expressed with the factor in samples of this tissue

Co-expressed genes (300):
EGR3 KLK1 ELOVL4 CD207 BARX2 PCP4L1 EMP2 MUC15 CHI3L1 ANKRD22 CREG1 ABLIM1 HLA-DQB2 GATA3 IRX6 PALMD ZNF117 SEC14L6 PM20D1 SLC15A1 TMEM254 TTC39B FZD10 ZNF750 ADGRL3
ZBTB7C PNLDC1 FA2H ENDOU STX11 UBE2QL1 AWAT1 RP11-452N17.1 RP11-255H23.2 TET3 CYP4F2 IL20RA HAS1 PPM1L GSDMA ADTRP ALDH5A1 ALDH3B2 ITM2B NR4A1 DEFB1 BTG2 SLC46A3 NFIB ATP6V1C2
THRSP SGK2 TIAM1 SACK1C DBX2 ATP6V0A4 DAPL1 MRTFB PIK3C2G PIK3C2B RDH12 MOGAT2 ALDH2 ALOX15B HLF DLG2 MFSD6 ELOVL3 ABHD5 NEBL HAO2 SETBP1 ACSBG1 UNC93A BMP7
NRARP KLF3 PLEKHG1 GRHL2 PRXL2A AWAT2 CERS3 FGFR2 CX3CR1 SPRY1 DSG1 LRRC8B EGLN3 NMNAT3 DGAT2L6 DGAT2 SMARCA2 TPRG1 RETREG1 SDR42E1 RORA BPIFC AFTPH ERV3-1 NECTIN4
GRHL1 MAFB CLIP1 PDCD4 GABRA4 BCL6 EFCAB14 NFIA ZNF91 ETV3 OR7E15P NR4A2 SELENOP CRAT CA6 KRT79 DSC3 AFF1 PLB1 CCDC6 BCL11B PDZD2 CCL27 SOX21 LRATD1
PNRC1 BCL11A NIPAL1 CYP4F8 IL1R2 CHP2 PSAPL1 GRIP1 PRDM2 CLEC5A NIPAL2 CPEB4 AUTS2 GGTA1P IQCJ KLF11 CD1A CYP4X1 LGALSL KRT10 SLCO4C1 TMEM91 ISOC1 SH3D19 CYP4F22
H3-3A PARM1 SVIL NPNT FOSL2 P2RY4 ANO1 IRF2BP2 CLEC2A MAST4 GAL SERTAD4 PTGER3 GAN CXCR4 HIPK1 LYPD3 PLXDC2 GPD1 DOCK9 PPP1R13B DAAM1 OTX1 IL22RA1 KMT2E
SEMA3G SLC39A2 PCDHB14 TET2 AQP3 JMY SGPP2 OTUD7A PELI1 SH3RF2 LIPK WNT16 PERP ARL5A PPARGC1A MPP7 VPS36 C2CD2 DUSP2 THBD SLC9A2 FOXQ1 ZFP36L1 KIAA1217 CASP14
CLINT1 ACER1 ME1 ID4 FADS2 GATM CST6 CYP26B1 TNFRSF19 RMND5A FAM135A ITM2A NCOA2 ZFP36 SLC44A5 GPBP1L1 PER3 SLC28A3 CIDEA RELCH GGT6 GCH1 MEGF9 AADACL3 TLCD4
TF MAF CYP2C18 PDZK1 GK5 KL THEM5 KRT77 FAR2 AXIN2 JUND RTN3 UBE4B ZNF711 PNPLA5 POU2F3 PCF11 FCER1A FAXDC2 FAM13C GPT SH3BGRL2 SLC46A2 RHOB CXCL14
DICER1 CLDN1 LMO2 SPOPL WFDC5 FOXN3 CREBBP NCCRP1 AADACL2 EIF4EBP2 SORD SRD5A1 PLA2G4D RNASE6 CUX2 ARAP2 ATP7A MCUR1 ACP3 PSORS1C2 P2RY14 IGHE GAREM1 ROS1 TJP1
YPEL2 HAL CD1E SLAIN2 MAP4K5 INSIG1 VANGL2 ATAD2B XCR1 DEGS2 TMT1A AIF1 ACADM C5orf46 RAI2 DDI2 HEATR5B MAP3K1 CLDN8 NMU DLX5 L3MBTL4 TMEM164 CTNNBIP1 EDN2

Transcription factor: EGR2 (early growth response 2)
